Organism: Homo sapiens
Source: GenCC gene-disease validity submissions

Genes (1):
- KDM6B (lysine demethylase 6B): strong (autosomal dominant, Ambry Genetics); strong (autosomal dominant, Illumina) PMID:25176653 PMID:28188179; strong (autosomal dominant, Labcorp Genetics (formerly Invitae)) PMID:21937992 PMID:26077850; strong (autosomal dominant, G2P) PMID:31124279 PMID:37196654; 1 more

Disease: neurodevelopmental disorder with coarse facies and mild distal skeletal abnormalities
Identifier: MONDO:0032790
